regulation of chemotaxis (GO:0050920)
Caenorhabditis elegans, WormEnrichr library GO Biological Process AutoRIF Predicted zscore

Set type: genes predicted for the term from their co-expression with genes already linked to it

Genes (200):
aat-5 abts-3 acy-1 acy-2 aex-3 amt-3 arcp-1 atln-2 avr-14 bug-1 C03H5.6 C29H12.6 cab-1 cah-6 cal-4 camt-1 ccb-1 cdka-1 cest-19 cfi-1 cha-1 che-12 ckk-1 ckr-2 clh-2
clip-1 cmk-1 cpna-5 ctbp-1 daf-37 daf-5 dgk-1 dgk-3 dgk-5 DH11.5 dmsr-1 dmsr-8 dop-2 dop-5 drn-1 dyn-1 eat-4 egl-10 egl-19 egl-2 egl-21 egl-8 exp-2 F10E7.9 F19C6.3
F21D12.3 F28E10.1 F32B5.7 F54C9.7 F54E4.3 F54G2.1 fmil-1 frm-3 frm-8 gar-1 gar-2 gbb-1 gbb-2 glb-24 glb-25 glc-3 glr-5 gpa-7 gpcp-1 grk-2 H01G02.3 H10E21.5 hda-4 hif-1 ida-1
ilcr-1 inx-1 jip-1 jnk-1 jph-1 K05F1.6 K09F5.6 kcnl-1 kin-1 kvs-3 lad-2 lev-10 lgc-39 lgc-46 lgc-56 lin-14 lin-59 M02E1.1 M03C11.1 madd-4 mapk-15 marc-5 mfsd-6 mgl-2 mgl-3
mig-39 mpz-1 nca-2 ncx-4 nep-11 nep-21 nep-26 nhr-1 nhr-157 nlp-14 nlp-8 nlr-1 npr-2 npr-3 npr-7 nrsn-1 nrx-1 nssp-60 nssp-70 olrn-1 pde-1 pde-3 pde-4 pdf-1 pdfr-1
pef-1 pghm-1 pitp-1 plc-1 pll-1 plx-2 prhg-1 ptl-1 ptp-3 qui-1 rab-3 rbf-1 rga-6 rgs-6 rhgf-1 rimb-1 rpy-1 sad-1 sbt-1 seb-3 shl-1 sipa-1 slo-1 snt-3 snt-4
sol-1 srsy-2 sul-2 syd-1 T12A7.2 T28D6.4 T28D6.5 tag-180 tba-5 tbc-16 tbc-8 tom-1 tpa-1 trk-1 trp-2 twk-2 tyra-3 ubc-17 unc-1 unc-10 unc-103 unc-104 unc-13 unc-14 unc-16
unc-17 unc-18 unc-2 unc-31 unc-36 unc-41 unc-43 unc-7 unc-73 unc-77 unc-79 unc-80 unc-9 VM106R.1 W05H12.1 Y47A7.2 Y54G2A.26 Y64G10A.7 Y73F8A.5 zag-1 ZC581.9 zfh-2 zfp-1 ZK265.7 ZK287.1
